# M Phase

Organism: Homo sapiens
Source: Harmonizome dataset Reactome Pathways 2024
Set type: pathway
Association: protein-pathway associations from curated pathways
Measurement: association by literature curation

A cell cycle phase during which nuclear division occurs, and which is comprises the phases: prophase, metaphase, anaphase and telophase. (Gene Ontology, GO_0000279)

Genes (372):
AAAS, ACTR1A, ADRM1, AHCTF1, AKAP9, ALMS1, ANAPC1, ANAPC10, ANAPC11, ANAPC15, ANAPC16, ANAPC2, ANAPC4, ANAPC5, ANAPC7, ANKLE2, ARPP19, AURKB, B9D2, BANF1, BIRC5, BLZF1, BUB1, BUB1B, BUB3,
CC2D1B, CCNB1, CCNB2, CCP110, CDC16, CDC20, CDC23, CDC26, CDC27, CDCA5, CDCA8, CDK1, CDK5RAP2, CENPA, CENPC, CENPE, CENPF, CENPH, CENPI, CENPK, CENPL, CENPM, CENPN, CENPO, CENPP,
CENPQ, CENPS-CORT, CENPT, CENPU, CEP131, CEP135, CEP152, CEP164, CEP192, CEP250, CEP290, CEP41, CEP43, CEP57, CEP63, CEP70, CEP72, CEP76, CEP78, CETN2, CHMP2A, CHMP2B, CHMP3, CHMP4A, CHMP4B,
CHMP4C, CHMP6, CHMP7, CKAP5, CLASP1, CLASP2, CLIP1, CNEP1R1, CNTRL, CPAP, CSNK1D, CSNK1E, CSNK2A1, CSNK2A2, CSNK2B, CTDNEP1, DCTN1, DCTN2, DCTN3, DSN1, DYNC1H1, DYNC1I1, DYNC1I2, DYNC1LI1, DYNC1LI2,
DYNLL1, DYNLL2, EMD, EML4, ENSA, ERCC6L, ESPL1, FBXO5, FIRRM, GOLGA2, GORASP1, GORASP2, H2AB1, H2AC14, H2AC18, H2AC20, H2AC4, H2AC6, H2AC7, H2AJ, H2AX, H2AZ2, H2BC1, H2BC11, H2BC12,
H2BC12L, H2BC13, H2BC14, H2BC15, H2BC17, H2BC21, H2BC26, H2BC3, H2BC4, H2BC5, H2BC9, H3-3A, H3-4, H3C15, H3C8, H4C1, HAUS1, HAUS2, HAUS3, HAUS4, HAUS5, HAUS6, HAUS7, HAUS8, HDAC8,
HSP90AA1, INCENP, IST1, ITGB3BP, KIF18A, KIF20A, KIF23, KIF2A, KIF2B, KIF2C, KMT5A, KNL1, KNTC1, KPNB1, LBR, LEMD2, LEMD3, LMNA, LMNB1, LPIN1, LPIN2, LPIN3, MAD1L1, MAD2L1, MAPK1,
MAPK3, MAPRE1, MASTL, MAU2, MCPH1, MIS12, MZT1, MZT2A, MZT2B, NCAPD2, NCAPD3, NCAPG, NCAPG2, NCAPH, NCAPH2, NDC1, NDC80, NDE1, NDEL1, NEDD1, NEK2, NEK6, NEK7, NEK9, NINL,
NIPBL, NME7, NSL1, NUDC, NUF2, NUMA1, NUP107, NUP133, NUP153, NUP155, NUP160, NUP188, NUP205, NUP210, NUP214, NUP35, NUP37, NUP42, NUP43, NUP50, NUP54, NUP58, NUP62, NUP85, NUP88,
NUP93, NUP98, ODF2, OFD1, PAFAH1B1, PCM1, PCNT, PDS5A, PDS5B, PHF8, PLK1, PLK4, PMF1, POM121, POM121C, PPP1CC, PPP2CA, PPP2CB, PPP2R1A, PPP2R1B, PPP2R2A, PPP2R2D, PPP2R5A, PPP2R5B, PPP2R5C,
PPP2R5D, PPP2R5E, PRKACA, PRKAR2B, PRKCA, PRKCB, PSMA1, PSMA2, PSMA3, PSMA4, PSMA5, PSMA6, PSMA7, PSMB1, PSMB2, PSMB3, PSMB4, PSMB5, PSMB6, PSMB7, PSMC1, PSMC2, PSMC3, PSMC4, PSMC5,
PSMC6, PSMD1, PSMD11, PSMD12, PSMD13, PSMD14, PSMD2, PSMD3, PSMD6, PSMD7, PSMD8, PTTG1, RAB1A, RAB1B, RAB2A, RAD21, RAE1, RAN, RANBP2, RANGAP1, RB1, RCC1, RCC2, RPS27, RPS27A,
SDCCAG8, SEC13, SEH1L, SEM1, SET, SFI1, SGO1, SGO2, SIRT2, SKA1, SKA2, SMC1A, SMC2, SMC3, SMC4, SPAST, SPC24, SPC25, SPDL1, SSNA1, STAG1, STAG2, SUMO1, TAOK1, TMPO,
TNPO1, TPR, TUBA1A, TUBA1B, TUBA1C, TUBA3C, TUBA3E, TUBA4A, TUBA4B, TUBA8, TUBAL3, TUBB, TUBB1, TUBB2A, TUBB2B, TUBB3, TUBB4A, TUBB4B, TUBB6, TUBB8, TUBB8B, TUBG1, TUBG2, TUBGCP2, TUBGCP3,
TUBGCP4, TUBGCP5, TUBGCP6, UBA52, UBB, UBC, UBE2C, UBE2D1, UBE2E1, UBE2I, UBE2S, USO1, VPS4A, VRK1, VRK2, WAPL, XPO1, YWHAE, YWHAG, ZW10, ZWILCH, ZWINT

Link: https://reactome.org/PathwayBrowser/#/R-HSA-68886
